Organism: Mus musculus
Source: Gene Ontology annotations
Aspect: biological process
Evidence codes: IBA biological aspect of ancestor; IDA direct assay; IEA electronic annotation; ISO sequence orthology; ISS sequence or structural similarity

Genes annotated directly (5):
- Slc16a10 (solute carrier family 16 (monocarboxylic acid transporters), member 10): involved in, IEA
- Slc3a2: involved in, IBA; ISO; IEA
- Slc43a2 (solute carrier family 43, member 2): involved in, IDA PMID:25480797; IEA; ISO
- Slc7a5 (solute carrier family 7 (cationic amino acid transporter, y+ system), member 5): involved in, IEA; ISO
- Slco3a1 (solute carrier organic anion transporter family, member 3a1): involved in, ISS; IEA; ISO

GO term: phenylalanine transport
The directed movement of phenylalanine, 2-amino-3-phenylpropanoic acid, into, out of or within a cell, or between cells, by means of some agent such as a transporter or pore.
Identifier: GO:0015823
Parent terms: is a carboxylic acid transport; is a nitrogen compound transport
